Organism: Homo sapiens
Source: miEAA, miRTarBase mature

microRNAs (42):
hsa-miR-1228-3p hsa-miR-1234-3p hsa-miR-125a-3p hsa-miR-2276-5p hsa-miR-3194-5p hsa-miR-3197 hsa-miR-329-3p hsa-miR-362-3p hsa-miR-3663-5p hsa-miR-371a-5p hsa-miR-371b-5p hsa-miR-372-5p hsa-miR-373-5p hsa-miR-377-3p hsa-miR-378a-5p hsa-miR-3934-5p hsa-miR-412-3p hsa-miR-4469 hsa-miR-4667-3p hsa-miR-5692a hsa-miR-616-5p hsa-miR-640 hsa-miR-642a-5p hsa-miR-6515-3p hsa-miR-660-3p
hsa-miR-6747-3p hsa-miR-6749-3p hsa-miR-6754-3p hsa-miR-6778-3p hsa-miR-6790-3p hsa-miR-6821-3p hsa-miR-6837-3p hsa-miR-6843-3p hsa-miR-6848-3p hsa-miR-6858-3p hsa-miR-6865-3p hsa-miR-6866-5p hsa-miR-6892-3p hsa-miR-7107-5p hsa-miR-764 hsa-miR-8485 hsa-miR-877-5p

microRNA set: STOML1
